Organism: Drosophila melanogaster
Source: Alliance of Genome Resources curated wild-type expression

Genes expressed here (9):
- Crk (Crk oncogene): (embryonic stage 16, northern) PMID:10072777
- Egfr (Epidermal growth factor receptor): (extended germ band stage, immunohistochemistry) PMID:2226203
- Fer3 (48 related 3): (embryonic stage 15, RNA in situ) PMID:12217327; (embryonic stage 14, RNA in situ) PMID:12217327; 2 more
- lab (labial): (embryonic stage 17, in situ reporter) PMID:1687459; (embryonic stage 12, in situ reporter) PMID:1687459; 17 more
- mars (mars): (embryonic stage 7, RNA in situ) PMID:15261830; (embryonic stage 11, RNA in situ) PMID:15261830; 5 more
- nerfin-1 (nervous fingers 1): (embryonic stage 15, in situ reporter) PMID:19056518
- Rx (Retinal Homeobox): (embryonic stage 15, RNA in situ) PMID:9482887; (late extended germ band stage, RNA in situ) PMID:9482887; 12 more
- slp1 (sloppy paired 1): (embryonic stage 9, transcript expression) PMID:1317319; (embryonic stage 13, transcript expression) PMID:1317319; 12 more
- slp2 (sloppy paired 2): (embryonic stage 9, northern) PMID:1317319; (embryonic stage 11, northern) PMID:1317319; 12 more

Further genes annotated to more specific terms (128):
Rab3 CG13318 kat-60L1 CG13643 Ets65A qtc ss ct vvl CG32137 CG17572 ChT gsb BicD nw DCX-EMAP CG42749 CG31036 maf-S toy AOX3 CG14253 so CG45263 ktub
shg cnc Obp56d Glut1 Obp56e cpo CG3257 Sp1 in heca kraken hebe amos hth Dredd vnd hh CG18135 sv wg lush al btd CG13043 salm
NetB Gdi dac CG3961 nSyb bsk CG12869 Lim1 CG10064 eyg ind CG4133 Sgsh hkb tgo l(2)10481 alpha-Catr bru3 tll Obp57c Gmap Optix CG11883 Fatp2 Poxn
VhaAC45RP bab1 ey CG6569 onecut Obp56b Cpr65Ec nudC Obp56g CG14968 CG14868 CG6847 sens Dll l(2)00297 rau Bili CG7381 Flo1 CG15544 Cyp6a13 for Obp28a IFT46 18w
Hs3st-A oc ems ato Dr Kua en apt pros GstD8 CG42663 Obp56h CG3618 aos EndoB dpn foxo Obp56c Yp1 CG8726 prd CG9395 Obp99a toe Obp19c
ase dnd Rop

Structure: embryonic procephalic segment
Any procephalic segment of the embryo.
Identifier: FBbt:00000158
Parent terms: is a procephalic segment; is a embryonic head segment
Child terms with annotated genes: embryonic ocular segment (15); embryonic labral segment (15); embryonic antennal segment (115); embryonic intercalary segment (16)
